Gene list: protein deacetylation (GO:0006476)
Species: Danio rerio
Database: FishEnrichr library GO Biological Process 2018
Set type: genes annotated to a Gene Ontology biological process

Genes (23):
- mier1a (mesoderm induction early response 1a, transcriptional regulator)
- sirt2 (sirtuin 2 (silent mating type information regulation 2, homolog) 2 (S. cerevisiae))
- hdac1 (histone deacetylase 1)
- mta3 (metastasis associated 1 family, member 3)
- sin3b (SIN3 transcription regulator family member B)
- prdm5 (PR domain containing 5)
- mier3b (mesoderm induction early response 1, family member 3 b)
- tbl1xr1b (TBL1X/Y related 1b)
- mier2 (mesoderm induction early response 1, family member 2)
- mta1 (metastasis associated 1)
- brms1la (BRMS1 like transcriptional repressor a)
- tbl1xr1a (TBL1X/Y related 1a)
- hdac6 (histone deacetylase 6)
- brms1 (BRMS1 transcriptional repressor and anoikis regulator)
- sin3ab (SIN3 transcription regulator family member Ab)
- suds3 (SDS3 homolog, SIN3A corepressor complex component)
- mier1b (mesoderm induction early response 1b, transcriptional regulator)
- mta2 (metastasis associated 1 family, member 2)
- mier3a (mesoderm induction early response 1, family member 3 a)
- brms1lb (BRMS1 like transcriptional repressor b)
- sin3aa (SIN3 transcription regulator family member Aa)
- tbl1x (transducin beta like 1 X-linked)
- morf4l1 (mortality factor 4 like 1)
